Gene set: Cryptotanshinone CTD 00001774
Species: Homo sapiens
Database: Enrichr library DSigDB
Set type: genes related to a drug: targets, kinase assay hits, perturbation signatures and literature links
Resource: http://tanlab.ucdenver.edu/DSigDB/DSigDBv1.0/

Genes (31):
POLI, CYP3A4, GSTO1, VDR, USP1, PAFAH2, LYPLA2, CYP1A1, PLA2G7, ALDH1A1, PLK1, POLB, CFTR, ACHE, NR1I2, KCNK3, PAFAH1B3, PTPN11, KDM4A, GMNN, STAT1, AHR, TDP1, BCHE, MAPT,
UCHL5, MITF, CYP1A2, BAZ2B, SMAD3, POLH
